early-onset epilepsy 3
Caenorhabditis elegans, Alliance of Genome Resources disease annotations

An epilepsy characterized by infantile or childhood onset of various types of seizures with variable global developmental delay and intellectual disability that has material basis in heterozygous mutation in the ATP6V0C gene on chromosome 16p13.3.

Identifier: DOID:0070472
Synonyms: early-onset epilepsy 3 with or without developmental delay; EPEO3
Parent terms: is a autosomal dominant disease; is a early-onset epilepsy
Evidence codes: IEA electronic annotation

Associated genes (2):
- vha-1 (V-type proton ATPase 16 kDa proteolipid subunit c 1): implicated via orthology, IEA based on ATP6V0C (Hsa), Vha16-3 (Dme)
- vha-2 (V-type proton ATPase 16 kDa proteolipid subunit c 3): implicated via orthology, IEA based on ATP6V0C (Hsa), Vha16-3 (Dme)
